gluconeogenesis
Mus musculus, miEAA, miRPathDB GO Biological process mature

microRNAs (5):
- mmu-miR-378b
- mmu-miR-1a-3p
- mmu-miR-463-3p
- mmu-miR-151-3p
- mmu-miR-206-3p
